Organism: Mus musculus
Source: MSigDB 2026.2.Mm, Mammalian Phenotype Ontology

Members (20):
Lta Nlk Egln1 Rorc Ramp2 Dmp1 Adm Cbfb Gsta4 Runx1 Khdrbs1 Nprl3 Il6st Procr Pparg Ten1 Calcrl Prox1 Mzf1 Casp3

Gene set: MP_ABNORMAL_LYMPH_ORGAN_DEVELOPMENT
anomaly in the process of morphological maturation of the organs of the lymph system
Exact source: MP:0002450
